microRNA set: INPP5A
Species: Homo sapiens
Database: miEAA, miRTarBase mature

microRNAs (5):
- hsa-miR-210-3p
- hsa-miR-339-5p
- hsa-miR-155-5p
- hsa-miR-26b-5p
- hsa-miR-142-3p
